Organism: Homo sapiens
Source: ChEA3 tissue library, innate immunity
Content: genes co-expressed with the factor in samples of this tissue

Co-expressed genes (300):
CNTNAP3B, RFTN2, FZD3, MYT1, TSPAN6, ST8SIA1, PCDHB14, CDH8, ARHGEF9, ARMCX4, FRRS1L, LRRC49, PREX2, FOXP2, FAT3, MACROD2, CACNG8, SYT1, MYT1L, ARL10, ARK2C, SCN1A, SGCB, XKR4, TTLL7,
PARD3B, GPC2, ABI2, MAGI2, ST6GAL2, WNT3, MYO16, PCDHB2, SRGAP3, SCHIP1, ZNF532, SRCIN1, IFT81, LRRC4C, ZFHX4, PCDH15, BCL11B, PLCXD3, AFAP1, MAGI1, MLF1, ELAVL2, ROBO1, LRRN3, AMER2,
GABRB3, PCYT1B, DDAH1, SCN3A, GRIA4, SOX9, EPB41L4B, MID1, PDE1C, GPR173, ZNF521, JAM2, MAPK10, ADGRL2, CNTNAP2, RCN2, NOVA1, SHROOM3, ABAT, ATCAY, DPP10, ZNF608, FSD1, GRIA3, RNF157,
CNTN4, TRIM2, AUTS2, MYEF2, MMP16, AFDN, NOVA2, NFIB, GLI3, DACH1, DZIP1, CXADR, ERBB4, WNK3, SLC30A9, BMP7, PPP2R2B, SOX11, ADCY1, MORN4, KLF12, ZNF536, DCLK2, ZEB1, ANK2,
POU3F2, PTPRZ1, POU3F4, FNBP1L, ELAPOR2, AKAP6, SCN3B, RP3-403A15.5, ROBO2, KIAA1549, MAP6, ADGRL3, SLC35F1, GNG4, TMEFF2, MAP2, RIMS1, MCF2L, PNMA8A, PAK3, SDK1, TENM3, FLRT3, CNN3, FSTL5,
NMNAT2, KIF3A, ADGRB3, PSIP1, CTNND2, NFIA, NCKAP1, VANGL2, LSM14A, FMN2, RND2, RBFOX2, MTX3, LRRC7, CLVS2, CACHD1, DLG5, GPRASP3, NCAM2, KIAA1549L, PDZRN3, PNMA2, CNTN1, SEMA6A, PPP1R9A,
COL4A5, PPFIA2, CADPS, SLAIN1, CDH2, PLEKHG1, CSRNP3, PAX3, DCLK1, ZIC3, DBN1, MN1, EFNB2, ZIC1, GRID2, PFN2, PTPRD, ELMOD1, GPM6B, DAB1, ASXL3, PCDHB10, RFX3, UNC5D, CLSTN2,
FIGN, AS3MT, KIF5A, SOX4, NOS1AP, THSD7A, SULT1C4, ZNF711, NTRK3, PCDH10, KIAA0408, FIBIN, TLCD5, MEX3A, TMEFF1, DCX, CCDC102B, DLG3, MYH10, PCDH7, POU3F3, NCBP2, TAGLN3, SCD5, STOX2,
MBOAT2, MAP3K9, PTPRG, ENAH, TTC3, TEAD1, PDE3A, SORBS1, NLGN4X, FAM171B, BICD1, SYT11, MAGI3, ATRX, IFT38, TMEM200C, SFT2D3, MAST1, NEGR1, GPM6A, DNALI1, MEGF10, IL17RD, SERTAD4, RP11-382A20.3,
TOX3, PHF21B, KIF5C, PGAP4, AGAP1, MAP1B, NR2F2, WNT7A, TSPAN18, PYGO1, MARK1, ZNF292, PTPN21, IRS1, RFX4, FER, MCC, GOLGA2P10, ZNF423, RALGPS1, LMX1B, TMEM47, FGF11, NREP, KIF21A,
ARHGEF25, FAM171A1, GRIA1, NOL4, NBEA, PCDH17, NEO1, RAB6B, CPLX2, PAM, TSPAN5, SCRN1, CHL1, TMEM178B, MPDZ, TMEM231, NRCAM, GJC1, SMARCA1, ID4, TUBB2B, TMEM132C, LRP2, FEZ1, CASC3,
FUT9, ZIC4, CRISPLD1, PCLO, PLCH1, KAZN, SCRN3, TENM2, DCC, SPTBN1, SNCAIP, PEG3, MDGA2, GABRA2, CAMK4, CNTN2, LRCH2, APBA2, PCDHB5, PGAP1, GRIN2B, SGCE, CDH13, RCOR2, LRP4

Transcription factor: ZNF385D (zinc finger protein 385D)
